mmu-miR-802-3p
Mus musculus, DIANA-TarBase v9

Targets supported by HITS-CLIP (6):
Klhl21, Ndufs6, Prpf8, Sptbn1, Zfp598, Zkscan6
